prefoldin complex
Saccharomyces cerevisiae S288C, Gene Ontology annotations

A multisubunit chaperone that is capable of delivering unfolded proteins to cytosolic chaperonin, which it acts as a cofactor for. In humans, the complex is a heterohexamer of two PFD-alpha and four PFD-beta type subunits. In Saccharomyces cerevisiae, it also acts in the nucleus to regulate the rate of elongation by RNA polymerase II via a direct effect on histone dynamics.

Identifier: GO:0016272
Parent terms: is a protein-containing complex
Aspect: cellular component
Evidence codes: IBA biological aspect of ancestor; IEA electronic annotation; IMP mutant phenotype; IPI physical interaction

Genes annotated directly (7):
- BUD27 (prefoldin-like protein): part of, IEA; IBA
- GIM3 (tubulin-binding prefolding complex subunit GIM3): part of, IPI PMID:9463374; IPI with PAC10 PMID:9463374; IPI with GIM5 PMID:9463374; IEA; 1 more
- GIM4 (tubulin-binding prefolding complex subunit GIM4): part of, IPI PMID:9463374; IPI with PAC10 PMID:9463374; IPI with GIM5 PMID:9463374; IEA; 1 more
- GIM5 (Gim5p): part of, IPI PMID:9463374; IPI with GIM4 PMID:9463374; IPI with PAC10 PMID:9463374; IPI with YKE2 PMID:9463374; 3 more
- PAC10 (tubulin-binding prefolding complex subunit PAC10): part of, IPI PMID:9463374; IPI with YKE2 PMID:9463374; IPI with GIM5 PMID:9463374; IEA; 1 more
- PFD1 (prefolding complex chaperone subunit): part of, IPI PMID:9463374; IMP PMID:9630229; IEA
- YKE2 (tubulin-binding prefolding complex subunit YKE2): part of, IPI PMID:9463374; IPI with PAC10 PMID:9463374; IPI with GIM5 PMID:9463374; IEA; 1 more
